# MKN74

Organism: Homo sapiens
Source: Enrichr library DepMap WG CRISPR Screens Broad CellLines 2019
Set type: genes whose CRISPR knockout reduces the fitness of a cancer cell line
Resource: https://depmap.org/

Genes (346):
AAAS, ACACA, ACLY, ACTR5, ADAMTSL5, ADAR, ADAT3, ADSS2, AGAP2, AHCYL1, AIP, ANKRD11, APC, ARF6, ARHGEF7, ARMC5, ASF1A, ASF1B, ASIC1, ATIC, ATP5F1A, ATP5PB, ATP5PF, ATPAF2, ATXN7L3,
B3GNT3, BET1, BICDL2, BORCS8, BRAT1, BRD8, C12orf56, C3orf38, CAMLG, CAND1, CAPS, CARS2, CBLN1, CCIN, CCNC, CD2BP2, CDC42SE1, CDH5, CEP68, CEPT1, CHST4, CIT, CLK2, CLTB, CMIP,
COA5, COA6, COG6, COMT, COQ5, COQ6, COQ7, COX11, COX18, COX19, COX4I1, CPAMD8, CREBBP, CS, CTBP2, CTNNB1, CWC25, DARS2, DDA1, DDX19B, DDX28, DFFB, DHX29, DHX30, DIPK1A,
DMAC1, DNAAF5, DNAJC19, DNMT1, DPF2, EIF3J, EIF4EBP1, ELOVL1, ELP4, EML2-AS1, ESPN, FAAP20, FAM219A, FANCF, FANCM, FBXO11, FDX1, FECH, FIS1, FOXRED1, FPGS, FRG2C, FSAF1, FTH1, GATAD2A,
GATC, GFM2, GFPT1, GLRX3, GNAQ, GNB1, GOLGA6L6, GOLGA8N, GON4L, GPR179, GPR61, GSTM4, GTF2F1, GTPBP10, GTPBP8, H2AC18, H2BC18, H2BC21, H3-3B, H6PD, HEXIM1, HK1, HOMER3, HSD11B2, IBA57,
ICMT, IDH3A, IFNLR1, INO80B, INTS12, ITGAV, ITGB5, KAT7, KCNK4, KIF22, KIF2C, KRT17, LARP1, LARP4, LDHA, LGALS9B, LIG3, LIN52, LINC02875, LSM10, LST1, MALSU1, MAP3K11, MBD4, MCRS1,
MEAK7, MED24, MIB1, MIMS1, MMACHC, MON2, MPV17L, MRM2, MRM3, MRPL22, MRPL23, MRPL24, MRPL30, MRPL37, MRPL44, MRPL46, MRPS17, MRPS2, MRPS28, MRPS30, MSL1, MT1B, MT1F, MT1H, MT2A,
MTERF4, MTF1, MTG1, MTRF1L, MXRA7, MYCBP, MZF1, NAA40, NARS2, NDUFA10, NDUFA13, NDUFA5, NDUFA9, NDUFAF1, NDUFAF4, NDUFAF7, NDUFB3, NDUFB7, NDUFB9, NDUFC2, NDUFS1, NDUFS3, NDUFS7, NDUFS8, NDUFV2,
NFATC2IP, NGDN, NOA1, NPM3, NSUN4, NUBPL, NUFIP1, NUP37, OGDH, OGFOD1, OPA1, OR2A1, OR4A47, OR4N2, OR4N4, OSBP, OVGP1, PAICS, PALB2, PCNP, PCNX3, PDCL, PDE12, PDZK1IP1, PEF1,
PEX11B, PFAS, PHF13, PHF2, PITRM1, PLEKHN1, POLG, POTEI, PPFIA4, PPME1, PPP6R3, PRKACG, PRKCZ, PRP4K, PRPF39, PTCD1, PYURF, RAB10, RASA2, RBFA, RBM15, RBM4, REXO2, RFFL, RFK,
RHPN1, RIF1, RMND1, RPIA, RPL13A, RPRD2, RPUSD3, RPUSD4, RTN4IP1, SAP130, SCAND1, SCO1, SDF2L1, SDHAF1, SEC24C, SETD1B, SGCE, SH3PXD2A, SKI, SLBP, SLC12A8, SLC13A2, SLC1A5, SLC30A9, SLC39A10,
SMARCA4, SMARCC1, SNRPB2, SP2, SPAG5, SPDYE1, SPICE1, SPTSSA, STK11, TAF12, TAF1A, TAF3, TAF4, TAPT1, TBP, TCEA1, TCF7L2, TEAD3, TEFM, TEKT4, TIMM17A, TIMM8B, TIPRL, TLCD1, TM7SF2,
TMED10, TMEM127, TMEM242, TMT1A, TNFRSF8, TOMM70, TP73, TRIM49C, TRMT10C, TRMT6, TRMT61A, TRNAU1AP, TVP23C, TWF1, UBE2S, UBQLN1, UNC119, UQCR10, UROS, USP19, UTP6, VDAC1, VPS37C, VPS4A, VPS72,
WARS2, WHAMM, WRAP73, WWTR1, XPOT, YAP1, YME1L1, YPEL1, YPEL3, ZBTB12, ZBTB7A, ZC3H10, ZDHHC7, ZFR, ZNF133, ZNF335, ZNF469, ZNF622, ZNF658, ZNF74, ZZZ3
